PMC7088895 F1
Homo sapiens, Enrichr library PFOCR Pathways 2023

Study: PMC7088895
Set type: genes read from a pathway figure of a published paper
Resource: https://pfocr.wikipathways.org/

Genes (10):
- MTOR (mechanistic target of rapamycin kinase)
- SMAD1 (SMAD family member 1)
- SMAD2 (SMAD family member 2)
- SMAD3 (SMAD family member 3)
- SMAD4 (SMAD family member 4)
- SMAD5 (SMAD family member 5)
- SMAD6 (SMAD family member 6)
- SMAD7 (SMAD family member 7)
- SMAD9 (SMAD family member 9)
- TAB1 (TGF-beta activated kinase 1 (MAP3K7) binding protein 1)
